Organism: Mus musculus
Source: miEAA, miRWalk GO mature

microRNAs (4):
- mmu-miR-29a-3p
- mmu-miR-29b-3p
- mmu-miR-541-5p
- mmu-miR-9-5p

microRNA set: GO0006029 proteoglycan metabolic process
